Organism: Homo sapiens
Source: Harmonizome dataset GO Biological Process Annotations 2023
Set type: biological process
Association: gene-biological process associations from curated gene annotations
Measurement: association by literature curation

Genes (15):
- ARL6IP5 (ARF like GTPase 6 interacting protein 5)
- PRAF2 (PRA1 domain family member 2)
- SLC17A7 (solute carrier family 17 member 7)
- SLC17A8 (solute carrier family 17 member 8)
- SLC1A1 (solute carrier family 1 member 1)
- SLC1A2 (solute carrier family 1 member 2)
- SLC1A3 (solute carrier family 1 member 3)
- SLC1A4 (solute carrier family 1 member 4)
- SLC1A6 (solute carrier family 1 member 6)
- SLC1A7 (solute carrier family 1 member 7)
- SLC25A12 (solute carrier family 25 member 12)
- SLC25A13 (solute carrier family 25 member 13)
- SLC25A18 (solute carrier family 25 member 18)
- SLC25A22 (solute carrier family 25 member 22)
- SLC7A11 (solute carrier family 7 member 11)

Set: L-glutamate transmembrane transport
The directed movement of L-glutamate, the L enantiomer anion of 2-aminopentanedioic acid, into, out of or within a cell, or between cells, by means of some agent such as a transporter or pore. (Gene Ontology, GO_0015813)
Link: http://amigo.geneontology.org/amigo/term/GO_0015813
